Hepatoblastoma
Homo sapiens, Enrichr library Rare Diseases GeneRIF Gene Lists

Set type: genes associated with a disease
Resource: https://www.ncbi.nlm.nih.gov/gene/about-generif

Genes (215):
EGFR, IGF2, POR, CELF1, MIR21, IRS4, NQO1, EZH2, FASLG, HSP90B1, TMSB4X, LIPC, BMP7, CEBPA, TP53, KRT19, GOLM1, PIM2, STAT3, CYP2E1, CRNDE, SP1, SFRP1, CDKN3, API5,
TRPV1, TGFB2, FGF2, MAP2K1, SLC13A5, MIR206, BIRC5, TNFRSF12A, ENPP2, MIR214, CTNNB1, SLC4A2, PAX5, DKK3, S100A6, LOXL2, USF1, HGS, SMAD4, BAX, MAP3K5, PPARG, PIK3CA, HTATIP2, GATA4,
MIR34C, BCL2, MIR145, SMAD3, RB1, AKT1, UCP2, HNF1A, CDKN1B, LIN28B, ACOX2, PROM1, PSMD10, DNMT3B, TUG1, PPARA, CST3, TXN, MT1G, SRC, SHH, APC2, SOD3, NCK1, CTNNBIP1,
SHBG, ICAM1, BAMBI, SERPINB3, SOX11, LDLR, HIF1A, CCND1, HMGA2, MDM2, SREBF2, NDRG2, FZD9, TERT, RECK, GPC3, MMP14, PUF60, KMT2C, PCLAF, MTOR, PLAG1, DFFA, SALL4, NFE2L2,
AMER1, CNTFR, ERVW-1, CDKN2A, THY1, LATS2, YAP1, EPCAM, HNF4G, FGA, SMARCB1, CD44, TGFB1, FDPS, SPOP, TNF, AHR, CEBPB, DNMT1, VWCE, ABLIM3, SLC1A2, CASP3, ATP8B1, INSR,
COL18A1, PCNA, ANLN, MAP2K2, MIR492, ASAP1, ANPEP, GLRX, GSK3B, SF3B1, SUMO1, APC, CD28, LPIN1, EIF2AK3, PRKCB, FHL2, VEGFA, SLC67A1, APOB, ATM, FABP1, SLC25A20, KMT2D, MAPK8,
TGFA, WNT1, MIR222, NFKB1, PANK1, BECN1, ADIPOQ, SERPINA7, NOTCH2, HFE, SREBF1, RBMY1A1, HSPA5, DHRS2, HNF4A, MRPL58, JAG1, HAL, PTK2, HSPB1, SOAT1, TNFRSF9, SMAD2, PTCH1, RASSF1,
MPO, HGF, UGT2B4, TLR4, AKR1C4, DHCR24, ABL1, SIGMAR1, SP3, MAPK1, XRCC5, VASH2, LOX, CYP21A2, FAS, DLK1, SOCS1, MYC, ABCB4, TACR1, ATF4, EP300, MIR34A, DOT1L, RELA,
IGF1R, BCL2L1, KLF6, HHIP, NR1H3, PDHA1, WT1, MIR34B, AURKB, CDKN1A, AFP, RIPK4, APOA1, NR1H4, NQO2
